Organism: Canis lupus familiaris
Source: Gene Ontology annotations
Aspect: cellular component
Evidence codes: IBA biological aspect of ancestor; IEA electronic annotation

Genes annotated directly (3):
- A0A8I3N1E7: part of, IEA; IBA
- A0A8I3RUK5: part of, IEA; IBA
- ENO4 (enolase 4): part of, IEA; IBA

Genes annotated directly: part of, IEA (4):
- A0A8I3Q7R7
- ENO1 (enolase 1)
- ENO2 (enolase 2)
- ENO3 (enolase 3)

GO term: phosphopyruvate hydratase complex
A multimeric enzyme complex, usually a dimer or an octamer, that catalyzes the conversion of 2-phospho-D-glycerate to phosphoenolpyruvate and water.
Identifier: GO:0000015
Synonyms: enolase complex
Parent terms: is a catalytic complex; part of cytosol
